Compound: PROPACHLOR
Species: Homo sapiens
Database: DGIdb

Targets (7):
- ESR1 (estrogen receptor 1): DTC
- ALDH1A1 (aldehyde dehydrogenase 1 family member A1): DTC
- AR (androgen receptor): DTC
- TP53 (tumor protein p53): DTC
- PPARD (peroxisome proliferator activated receptor delta): DTC
- NFE2L2 (NFE2 like bZIP transcription factor 2): DTC
- IDH1 (isocitrate dehydrogenase (NADP(+)) 1): DTC
